Organism: Homo sapiens
Source: DisGeNET, all sources
Class: Disease or Syndrome

Score 0.3 or more (1):
ALDH2

Score 0.1 to 0.3 (47):
- AVPR1B (arginine vasopressin receptor 1B)
- SLC29A1 (solute carrier family 29 member 1 (Augustine blood group))
- GGT1 (gamma-glutamyltransferase 1)
- ADH1B (alcohol dehydrogenase 1B (class I), beta polypeptide)
- ADH1C (alcohol dehydrogenase 1C (class I), gamma polypeptide)
- ADH4 (alcohol dehydrogenase 4 (class II), pi polypeptide)
- CTNNA2 (catenin alpha 2)
- ESRRG (estrogen related receptor gamma)
- GCKR (glucokinase regulator)
- GRK5 (G protein-coupled receptor kinase 5)
- KCNJ6 (potassium inwardly rectifying channel subfamily J member 6)
- MICB (MHC class I polypeptide-related sequence B)
- BRAP (BRCA1 associated protein)
- NRXN1 (neurexin 1)
- MBNL2 (muscleblind like splicing regulator 2)
- SEMA3A (semaphorin 3A)
- STAG3 (STAG3 cohesin complex component)
- KLF12 (KLF transcription factor 12)
- IGSF9B (immunoglobulin superfamily member 9B)
- PPP1R16B (protein phosphatase 1 regulatory subunit 16B)
- FAM162A (family with sequence similarity 162 member A)
- UTP20 (UTP20 small subunit processome component)
- HAPSTR1 (HUWE1 associated protein modifying stress responses)
- ARL15 (ARF like GTPase 15)
- RHBDL2 (rhomboid like 2)
- MREG (melanoregulin)
- PECR (peroxisomal trans-2-enoyl-CoA reductase)
- PLGRKT (plasminogen receptor with a C-terminal lysine)
- FSTL5 (follistatin like 5)
- ANKS1B (ankyrin repeat and sterile alpha motif domain containing 1B)
- PKNOX2 (PBX/knotted 1 homeobox 2)
- LHPP (phospholysine phosphohistidine inorganic pyrophosphate phosphatase)
- SLC39A8 (solute carrier family 39 member 8)
- FTO (FTO alpha-ketoglutarate dependent dioxygenase)
- CSRNP3 (cysteine and serine rich nuclear protein 3)
- NCALD (neurocalcin delta)
- AGBL4 (AGBL carboxypeptidase 4)
- C15orf32 (chromosome 15 putative open reading frame 32)
- IGSF22 (immunoglobulin superfamily member 22)
- SERINC2 (serine incorporator 2)
- CCSER1 (coiled-coil serine rich protein 1)
- STX18-AS1 (STX18 antisense RNA 1 (head to head))
- LINC02268 (long independently transcribed non-coding RNA 2268)
- LINC01818 (long independently transcribed non-coding RNA 1818)
- LINC02661 (long independently transcribed non-coding RNA 2661)
- AOX3P (aldehyde oxidase 3, pseudogene)
- AOX3P-AOX2P (AOX3P-AOX2P readthrough, transcribed pseudogene)

Score below 0.1, mostly text-mined (2):
- GSTM1 (glutathione S-transferase mu 1)
- GSTM2 (glutathione S-transferase mu 2)

Disease: Alcohol-Induced Disorders
UMLS: C0236970
